# negative regulation of female gonad development

Organism: Mus musculus
Source: Gene Ontology annotations
Aspect: biological process
Evidence codes: IMP mutant phenotype

Any process that stops, prevents, or reduces the frequency, rate or extent of female gonad development.

Genes annotated directly (3):
- Nr5a1 (nuclear receptor subfamily 5, group A, member 1): involved in, IMP PMID:19301398
- Wt1 (WT1 transcription factor): involved in, IMP PMID:19301398
- Zfpm2 (zinc finger protein, multitype 2): involved in, IMP PMID:19301398

Identifier: GO:2000195
Synonyms: negative regulation of ovarian development; negative regulation of ovary development
Parent terms: is a negative regulation of gonad development; is a regulation of female gonad development
Regulates: negatively regulates female gonad development
